# GO0006882 cellular zinc ion homeostasis

Organism: Mus musculus
Source: miEAA, miRWalk GO mature

microRNAs (6):
- mmu-miR-26a-5p
- mmu-miR-190a-5p
- mmu-miR-425-5p
- mmu-miR-34b-5p
- mmu-miR-223-3p
- mmu-miR-30e-5p
